# abnormal jejunum morphology

Organism: Mus musculus
Source: Mouse Genome Informatics, Mammalian Phenotype annotations of single-gene genotypes

any structural anomaly of the portion of the small intestine that extends from the duodenum to the ileum

Genes whose perturbation gives this phenotype (20):
- Nucks1 (nuclear casein kinase and cyclin-dependent kinase substrate 1): Nucks1<tm1b(EUCOMM)Hmgu>/Nucks1<tm1b(EUCOMM)Hmgu>
- Smtn (smoothelin): Smtn<tm1Gve>/Smtn<tm1Gve> PMID:16285958
- Ybx3 (Y box protein 3): Ybx3<em1(IMPC)Rbrc>/Ybx3<em1(IMPC)Rbrc>
- Tmem248 (transmembrane protein 248): Tmem248<tm1.1(KOMP)Vlcg>/Tmem248<tm1.1(KOMP)Vlcg>
- Nkx2-3 (NK2 homeobox 3): Nkx2-3<tm1Hha>/Nkx2-3<tm1Hha> PMID:10207146; Nkx2-3<tm1Rph>/Nkx2-3<tm1Rph> PMID:10926756
- E2f3 (E2F transcription factor 3): E2f3<tm1b(KOMP)Wtsi>/E2f3<+>
- Trim71 (tripartite motif-containing 71): Trim71<tm1.1(KOMP)Vlcg>/Trim71<+>
- Foxl1 (forkhead box L1): Foxl1<tm1Khk>/Foxl1<tm1Khk> PMID:9203584
- Slc12a5 (solute carrier family 12, member 5): Slc12a5<em1(IMPC)Mbp>/Slc12a5<+>
- Fam227b (family with sequence similarity 227, member B): Fam227b<em1(IMPC)Ccpcz>/Fam227b<em1(IMPC)Ccpcz>
- Fdx2 (ferredoxin 2): Fdx2<em1(IMPC)Rbrc>/Fdx2<em1(IMPC)Rbrc>
- Cftr (CF transmembrane conductance regulator): Cftr<tm1Kth>/Cftr<tm1Kth> PMID:7560099
- Cldn15 (claudin 15): Cldn15<tm1Sats>/Cldn15<tm1Sats> PMID:18242218
- Lipa (lipase A, lysosomal acid type): Lipa<tm1Hodu>/Lipa<tm1Hodu> PMID:11290820
- Pramel12 (PRAME like 12): Pramel12<em1(IMPC)Mbp>/Pramel12<em1(IMPC)Mbp>
- Ptk6 (PTK6 protein tyrosine kinase 6): Ptk6<tm1Aty>/Ptk6<tm1Aty> PMID:16782882
- Bcam (basal cell adhesion molecule): Bcam<tm1Ics>/Bcam<tm1Ics> PMID:18032551
- Cadps2 (Ca2+-dependent activator protein for secretion 2): Cadps2<em1(IMPC)Rbrc>/Cadps2<em1(IMPC)Rbrc>
- Cdkn1c (cyclin dependent kinase inhibitor 1C): Cdkn1c<tm1Sje>/Cdkn1c<tm1Sje> PMID:9144284
- Epcam (epithelial cell adhesion molecule): Epcam<tm1.2Msiv>/Epcam<tm1.2Msiv> PMID:24337010

Further genes annotated to more specific terms (5):
- Ap1m2 (adaptor protein complex AP-1, mu 2 subunit)
- Dennd5b (DENN domain containing 5B)
- Gpx1 (glutathione peroxidase 1)
- Id2 (inhibitor of DNA binding 2)
- Slc29a3 (solute carrier family 29 (nucleoside transporters), member 3)

Identifier: MP:0004002
Parent terms: is a abnormal small intestine morphology
Child terms with annotated genes: absent jejunum (1); distended jejunum (4); abnormal jejunum crypts of Lieberkuhn morphology (3)
